GO term: folic acid-containing compound biosynthetic process
Species: Caenorhabditis elegans
Database: Gene Ontology annotations
Description: The chemical reactions and pathways resulting in the formation of folic acid and its derivatives.
Identifier: GO:0009396
Synonyms: folate and derivative biosynthesis; folate and derivative biosynthetic process; folate-containing compound biosynthesis; folate-containing compound biosynthetic process; folic acid and derivative biosynthesis; folic acid and derivative biosynthetic process
Parent terms: is a folic acid-containing compound metabolic process; is a modified amino acid biosynthetic process; is a pteridine-containing compound biosynthetic process
Child terms with annotated genes: tetrahydrofolate biosynthetic process (7); tetrahydrofolylpolyglutamate biosynthetic process (1)
Aspect: biological process
Evidence codes: IBA biological aspect of ancestor; IEA electronic annotation

Genes annotated directly (2):
- F25B5.6 (Putative folylpolyglutamate synthase): involved in, IEA
- Y106G6E.4 (putative 5-formyltetrahydrofolate cyclo-ligase): involved in, IBA

Further genes annotated to more specific terms (6):
- cat-4 (GTP cyclohydrolase 1)
- dao-3 (C-1-tetrahydrofolate synthase, cytoplasmic)
- dhfr-1 (Putative dihydrofolate reductase)
- K07E3.4 (formate--tetrahydrofolate ligase)
- mel-32 (Serine hydroxymethyltransferase)
- mthf-1 (putative methylenetetrahydrofolate reductase (NADPH))
